Organism: Aspergillus nidulans FGSC A4
Source: Gene Ontology annotations
Aspect: biological process
Evidence codes: IBA biological aspect of ancestor; IEA electronic annotation

Genes annotated directly (1):
- ANIA_05656 (MFS transporter): involved in, IBA; IEA

GO term: intracellular polyamine homeostasis
A homeostatic process involved in the maintenance of a steady state level of polyamine within a cell.
Identifier: GO:0010509
Parent terms: is a intracellular chemical homeostasis
